GO term: tRNA pseudouridine(13) synthase activity
Species: Drosophila melanogaster
Database: Gene Ontology annotations
Description: Catalysis of the reaction: uridine(13) in tRNA = pseudouridine(13) in tRNA.
Identifier: GO:0160150
Parent terms: is a tRNA pseudouridine synthase activity
Aspect: molecular function
Evidence codes: ISS sequence or structural similarity

Genes annotated directly (1):
- Pus7 (Pseudouridine synthase 7): enables, ISS
